Organism: Homo sapiens
Source: Enrichr library PFOCR Pathways 2023
Set type: genes read from a pathway figure of a published paper
Resource: https://pfocr.wikipathways.org/

Genes (11):
- CD28 (CD28 molecule)
- CD4 (CD4 molecule)
- CD80 (CD80 molecule)
- CD86 (CD86 molecule)
- CPE (carboxypeptidase E)
- FAS (Fas cell surface death receptor)
- IFNG (interferon gamma)
- IL2 (interleukin 2)
- INS (insulin)
- INS2
- PRF1 (perforin 1)

Set: PMC4526101 F3
Study: PMC4526101
